CARF
Homo sapiens, miEAA, miRTarBase mature

microRNAs (8):
hsa-miR-1277-5p, hsa-miR-153-5p, hsa-miR-190a-3p, hsa-miR-331-3p, hsa-miR-34a-5p, hsa-miR-495-5p, hsa-miR-5011-5p, hsa-miR-521
